toxin transport
Homo sapiens, Harmonizome dataset GO Biological Process Annotations 2023

The directed movement of a toxin into, out of or within a cell, or between cells, by means of some agent such as a transporter or pore. (Gene Ontology, GO_1901998)

Link: http://amigo.geneontology.org/amigo/term/GO_1901998
Set type: biological process
Association: gene-biological process associations from curated gene annotations
Measurement: association by literature curation

Genes (10):
ADAM10 SLC22A3 ANTXRL SLC29A4 ANTXR2 RAB29 SLC22A2 RAB40B ANTXR1 SLC22A1
